Organism: Mus musculus
Source: Alliance of Genome Resources curated wild-type expression
Aspect: anatomical structure
Further genes annotated only to more specific terms: 964

Genes expressed here (38):
- Armh4 (armadillo-like helical domain containing 4): (TS17, RNA in situ) PMID:31655130; (TS15, RNA in situ) PMID:31655130
- Ascl1 (achaete-scute family bHLH transcription factor 1): (TS20, RNA in situ) PMID:28219675; (TS20, knock-in reporter) PMID:28219675
- Axin2 (axin 2): (TS20, RNA in situ) PMID:28219675
- Barhl1 (BarH like homeobox 1): (TS18, RNA in situ) PMID:16384683
- Barhl2 (BarH like homeobox 2): (TS19, RNA in situ) PMID:27887593; (TS17, RNA in situ) PMID:27887593; 1 more
- Cdh11 (cadherin 11): (TS21, RNA in situ) PMID:8853994; (TS19, RNA in situ) PMID:8853994
- Cdh4 (cadherin 4): (TS19, immunohistochemistry) PMID:11171339
- Ebf1 (early B cell factor 1): (TS21, RNA in situ) PMID:9389446; (TS20, RNA in situ) PMID:9389446
- Ebf2 (early B cell factor 2): (TS21, RNA in situ) PMID:9389446
- Ebf3 (early B cell factor 3): (TS20, RNA in situ) PMID:9389446; (TS21, RNA in situ) PMID:9389446
- Emx1 (empty spiracles homeobox 1): (TS19, immunohistochemistry) PMID:8843394
- Emx2 (empty spiracles homeobox 2): (TS19, RNA in situ) PMID:20667915
- Epha5 (Eph receptor A5): (TS15, RNA in situ) PMID:9221918
- Epha7 (Eph receptor A7): (TS21, RNA in situ) PMID:8750872
- Foxd2 (forkhead box D2): (TS20, RNA in situ) PMID:9510020
- Foxj1 (forkhead box J1): (TS18, RNA in situ) PMID:9096351
- Gad1 (glutamate decarboxylase 1): (TS20, RNA in situ) PMID:31872525
- Gata2 (GATA binding protein 2): (TS20, RNA in situ) PMID:28219675
- Gata3 (GATA binding protein 3): (TS20, RNA in situ) PMID:28219675
- Helt (helt bHLH transcription factor): (TS20, RNA in situ) PMID:15071116; (TS20, RNA in situ) PMID:28219675; 3 more
- Lhx1 (LIM homeobox protein 1): (TS20, RNA in situ) PMID:11567052; (TS21, RNA in situ) PMID:11567052; 1 more
- Lhx5 (LIM homeobox protein 5): (TS20, RNA in situ) PMID:11567052; (TS21, RNA in situ) PMID:11567052
- Lrrn3 (leucine rich repeat protein 3, neuronal): (TS21, RNA in situ) PMID:14643680
- Nrxn3 (neurexin III): (TS21, RNA in situ) PMID:7722633
- Otx1 (orthodenticle homeobox 1): (TS20, RNA in situ) PMID:7623123
- Pax6 (paired box 6): (TS19, immunohistochemistry) PMID:27887593; (TS19, RNA in situ) PMID:27887593; 4 more
- Postn (periostin, osteoblast specific factor): (TS21, immunohistochemistry) PMID:18040074; (TS20, immunohistochemistry) PMID:18040074
- Rtl1 (retrotransposon Gaglike 1): (TS20, immunohistochemistry) PMID:33484574
- Sbno1 (strawberry notch 1): (TS19, RNA in situ) PMID:17045962
- Shox2 (SHOX homeobox 2): (TS27, RNA in situ) PMID:25528224
- Sim1 (single-minded family bHLH transcription factor 1): (TS17, RNA in situ) PMID:8927054
- Six3 (sine oculis-related homeobox 3): (TS20, RNA in situ) PMID:28219675; (TS20, RNA in situ) PMID:28093895; 1 more
- Sox14 (SRY (sex determining region Y)-box 14): (TS19, RNA in situ) PMID:10723729; (TS19, RNA in situ) PMID:10830911
- Sox8 (SRY (sex determining region Y)-box 8): (TS17, knock-in reporter) PMID:19638316; (TS17, knock-in reporter) PMID:11564878; 1 more
- Spink1 (serine peptidase inhibitor, Kazal type 1): (TS17, knock-in reporter) PMID:18386042; (TS20, knock-in reporter) PMID:18386042; 1 more
- Tal1 (T cell acute lymphocytic leukemia 1): (TS19, RNA in situ) PMID:9931488; (TS20, RNA in situ) PMID:28219675
- Tal2 (T cell acute lymphocytic leukemia 2): (TS17, RNA in situ) PMID:9931488; (TS19, RNA in situ) PMID:9931488; 1 more
- Zbtb16 (zinc finger and BTB domain containing 16): (TS21, RNA in situ) PMID:7623123; (TS20, RNA in situ) PMID:7623123

Structure: forebrain-midbrain boundary region
Identifier: EMAPA:36449
Parent terms: part of future brain; part of brain
Child terms with annotated genes: pretectum (966); posterior commissure (11); subcommissural organ (19); subcommissural organ primordium (3)
